Organism: Homo sapiens
Source: Enrichr library Reactome 2022
Set type: genes taking part in a curated pathway
Resource: https://reactome.org/download-data

Genes (15):
- DDAH1 (dimethylarginine dimethylaminohydrolase 1)
- CALM1 (calmodulin 1)
- LYPLA1 (lysophospholipase 1)
- AKT1 (AKT serine/threonine kinase 1)
- WASL (WASP like actin nucleation promoting factor)
- NOSTRIN (nitric oxide synthase trafficking)
- HSP90AA1 (heat shock protein 90 alpha family class A member 1)
- CYGB (cytoglobin)
- DDAH2 (DDAH family member 2, ADMA-independent)
- ZDHHC21 (zDHHC palmitoyltransferase 21)
- TACR1 (tachykinin receptor 1)
- CAV1 (caveolin 1)
- DNM2 (dynamin 2)
- NANOS3 (nanos C2HC-type zinc finger 3)
- NOSIP (nitric oxide synthase interacting protein)

Gene set: Metabolism Of Nitric Oxide: NOS3 Activation And Regulation R-HSA-202131
